Organism: Homo sapiens
Source: Gene Ontology annotations
Aspect: molecular function
Evidence codes: IEA electronic annotation; TAS traceable author statement

Genes annotated directly (1):
- TSTD1: enables, TAS; IEA

GO term: thiosulfate-thiol sulfurtransferase activity
Catalysis of the reaction: thiosulfate + 2 glutathione = glutathione disulfide + hydrogen sulfide + sulfite + 2 H+.
Identifier: GO:0050337
Synonyms: thiosulphate-thiol sulphurtransferase activity
Parent terms: is a sulfurtransferase activity
